Organism: Homo sapiens
Source: UniBind robust binding sites (part 2 of 3)
Method: ChIP-seq peaks with a well-placed motif match, within 1000 bases of a transcription start site; from most of the collection's experiments

Genes with a site, most supported first, continued:
IPO8, AC012673.1, DDX11, DDX11-AS1, ETFBKMT, ENSG00000276058, DNM1L, CPNE8, ENSG00000270273, PPHLN1, ZCRB1, PUS7L, IRAK4, PLEKHA8P1, ANO6, SLC38A1, SLC38A2, AMIGO2, PCED1B-AS1, RPAP3, ENSG00000257433, SENP1, PFKM, ASB8, ZNF641,
AC090115.1, KANSL2, CCNT1, CACNB3, DDX23, RND1, ARF3, ENSG00000272822, KMT2D, TUBA1C, ENSG00000258101, TROAP, MCRS1, TMBIM6, NCKAP5L, BCDIN3D-AS1, RACGAP1, LIMA1, ATF1, TMT1A, ENSG00000289695, TFCP2, ATG101, KRT8, KRT18,
TNS2, TNS2-AS1, SPRYD3, CSAD, ZNF740, ITGB7, RARG, SLC61A1, ESPL1, PFDN5, ENSG00000288663, AAAS, PRR13, ENSG00000257379, PCBP2, TARBP2, AC023509.3, ATP5MC2, HOXC9, SMUG1, CBX5, COPZ1, ZNF385A, AC079313.2, GTSF1,
NCKAP1L, OR10AE3P, BLOC1S1, ENSG00000258311, CD63, CD63-AS1, GDF11, ORMDL2, SARNP, PYM1, CDK2, PMEL, RAB5B, SUOX, IKZF4, PA2G4, AC034102.4, MYL6B, MYL6, MYL6B-AS1, SMARCC2, AC073896.4, RNF41, NABP2, ENSG00000144785,
CNPY2, PAN2, STAT2, TIMELESS, ATP5F1B, NACA, HSD17B6, PRIM1, STAT6, SHMT2, AC137834.2, ARHGAP9, MARS1, DDIT3, LOC128125814, OS9, TSPAN31, CYP27B1, CTDSP2, ATP23, MIRLET7IHG, AC048341.2, TBK1, AC135279.4, RASSF3,
RASSF3-AS1, LEMD3, LOC124902953, HELB, CAND1, SAXO6, NUP107, LOC100507250, ENSG00000257818, AC020656.2, YEATS4, CCT2, MIR3913-1, MIR3913-2, ENSG00000258168, ZFC3H1, THAP2, LOC100128674, LINC02882, ENSG00000257364, ATXN7L3B, AC025257.1, KRR1, PHLDA1, ENSG00000257839,
BBS10, OSBPL8, ENSG00000257526, PPP1R12A, PPP1R12A-AS1, METTL25, CCDC59, ENSG00000257897, RLIG1, ENSG00000139323, POC1B-GALNT4, AC126175.2, ENSG00000289605, BTG1, ENSG00000245904, EEA1, LOC105369908, ENSG00000257512, UBE2N, MRPL42, SOCS2, SOCS2-AS1, CEP83, CEP83-DT, METAP2,
ELK3, NEDD1, LINC02453, TMPO, TMPO-AS1, SLC25A3, APAF1, IKBIP, ACTR6, ENSG00000257489, GOLGA2P5, SCYL2, DEPDC4, ARL1, WASHC3, PAH, HSP90B1, TTC41P, MIR3652, CHST11, NOPCHAP1, ALDH1L2, WASHC4, POLR3B, RIC8B,
ENSG00000257545, TMEM263, PWP1, SART3, ENSG00000257221, KCTD10, UBE3B, FAM222A, GIT2, ANKRD13A, ENSG00000280426, C12orf76, ATXN2, ATXN2-AS, BRAP, ACAD10, ERP29, TMEM116, NAA25, RPL6, PTPN11, PLBD2, SDSL, LINC01234, AC079384.2,
MAP1LC3B2, SPRING1, RNFT2, FBXW8, TAOK3, PXN, COX6A1, ENSG00000111780, COQ5, RNF10, LOC128071547, POP5, MLEC, ANAPC5, TMEM120B, RHOF, AC084018.1, LINC02985, RSRC2, KNTC1, DENR, OGFOD2, ABCB9, ENSG00000256028, SBNO1-AS1,
SBNO1, MIR8072, KMT5A, SNRNP35, RILPL1, TMED2, ENSG00000247373, DDX55, BRI3BP, ENSG00000256128, ENSG00000249345, AC079949.1, AC079949.2, AC079949.5, SLC15A4, TMEM132D-AS1, ENSG00000279650, STX2, SFSWAP, PUS1, ENSG00000255992, NOC4L, DDX51, PGAM5, GOLGA3,
ZNF605, LOC124903064, ZNF84, ZNF84-DT, MPHOSPH8, SAP18, LOC124900339, MICU2, ENSG00000289217, ENSG00000273628, RNF6, AL138966.2, ENSG00000271559, RPL21, ENSG00000234772, ENSG00000275294, PAN3, POMP, ENSG00000289569, UBL3, KATNAL1, USPL1, HMGB1, HSPH1, N4BP2L2,
PDS5B, RFC3, CCDC169, CCDC169-SOHLH2, SPART-AS1, SPART, MRPS31, SLC25A15, ELF1, WBP4, KBTBD7, DGKH, AKAP11, CCDC122, LACC1, TPT1, ENSG00000170919, AL138963.4, ZC3H13, CPB2-AS1, LCP1, LRRC63, ESD, SUCLA2, NUDT15,
MED4, FNDC3A, CAB39L, SETDB2, PHF11, RCBTB1, ARL11, ENSG00000176124, DLEU2, ENSG00000275559, ENSG00000276089, WDFY2, DHRS12, ENSG00000231856, NEK3, MRPS31P5, VPS36, ENSG00000250299, ENSG00000273784, DIAPH3, TDRD3, LINC00355, BORA, MZT1, DIS3,
PIBF1, COMMD6, UCHL3, ENSG00000261553, CLN5, ENSG00000283208, OBI1, RBM26, RBM26-AS1, AL445255.1, TGDS, ENSG00000289887, UGGT2, RAP2A, AL442067.3, DOCK9, UBAC2, UBAC2-AS1, TM9SF2, ENSG00000280734, ENSG00000203441, GGACT, TPP2, BIVM, POGLUT2,
BIVM-ERCC5, ERCC5, ARGLU1, ENSG00000272274, ABHD13, LIG4, NAXD, NAXD-AS1, CARS2, ENSG00000290808, ARHGEF7, AL353704.1, ATP11A, ENSG00000274922, CUL4A, ENSG00000233695, CCNB1IP1, TEP1, PIP4P1, PNP, AL355075.3, ENSG00000259130, METTL17, HNRNPC, CHD8,
TOX4, RAB2B, METTL3, SALL2, OXA1L, OXA1L-DT, MRPL52, LRP10, C14orf93, PSMB5, ACIN1, C14orf119, BCL2L2, BCL2L2-PABPN1, NGDN, THTPA, AP1G2, NRL, DCAF11, EMC9, RNF31, PSME2, ENSG00000259529, IPO4, AL136295.17,
CHMP4A, ENSG00000254692, GMPR2, NEDD8, NEDD8-MDP1, TINF2, ENSG00000289979, RABGGTA, AL096870.6, AL096870.8, KHNYN, CBLN3, SDR39U1, ENSG00000258744, FOXG1, LINC01551, LINC02281, ENSG00000258038, AL133372.2, G2E3-AS1, G2E3, SCFD1, RPL27P1, AL121852.1, COCH-AS1,
AP4S1, STRN3, HECTD1, ARHGAP5, ENSG00000258655, EGLN3, EAPP, BAZ1A-AS1, BAZ1A, SRP54, ENSG00000258704, PSMA6, BRMS1L, AL162311.3, PAX9, MIPOL1, SEC23A, SEC23A-AS1, TRAPPC6B, PNN, PNN-AS1, FBXO33, LOC105370460, DORIP1, ENSG00000258633,
FKBP3, FANCM, RPS29, RN7SL1, LRR1, ARF6, ENSG00000214900, ENSG00000289531, VCPKMT, SOS2, L2HGDH, DMAC2L, TMX1, RTRAF, PSMC6, GMFB, ENSG00000285774, GCH1, MAPK1IP1L, DLGAP5, FBXO34, FBXO34-AS1, TMEM260, LOC124903324, NAA30,
PSMA3, ARID4A, PSMA3-AS1, TIMM9, KIAA0586, DHRS7, PPM1A, SIX4, TRMT5, SLC38A6, PPP2R5E, ENSG00000261242, WDR89, LOC105370532, ESR2, AL161756.1, MTHFD1, ENSG00000234911, CHURC1-FNTB, CHURC1, MIR4706, ZFYVE26, EXD2, LOC646548, COX16,
ADAM21, SYNJ2BP, SYNJ2BP-COX16, MED6, SIPA1L1, ZFYVE1, RBM25, ENSG00000258813, PSEN1, ENSG00000252839, ENSG00000258376, ENSG00000133961, RIOX1, PTGR2, ENSG00000258653, ZNF410, COQ6, FAM161B, ENTPD5, ABCD4, NPC2, ISCA2, DLST, EIF2B2, ACYP1,
ZC2HC1C, NEK9, AL049780.2, TMED10, AL691403.2, IFT43, GPATCH2L, AC016526.4, POMT2, GSTZ1, TMED8, SAMD15, AHSA1, VIPAS39, SPTLC2, ALKBH1, SLIRP, SNW1, SLIRP-OT1, ADCK1, CEP128, STON2, SEL1L, RNU6-835P, TDP1,
EFCAB11, PSMC1, CCDC88C, PPP4R3A, GOLGA5, UBR7, GON7, DDX24, IFI27L1, DICER1, DICER1-AS1, GLRX5, SNHG10, AL133467.2, CCNK, WARS1, WDR25, ENSG00000258620, BEGAIN, LINC00523, PPP2R5C, ENSG00000259088, AL118558.3, ENSG00000289482, CINP,
TECPR2, RNU6-244P, TNFAIP2, ENSG00000259717, ENSG00000289917, BAG5, COA8, ENSG00000256500, AL583722.2, ENSG00000279140, TEX22, TEDC1, MKRN3, ENSG00000291258, GOLGA6L7, ARHGAP11B-DT, ARHGAP11B, ARHGAP11A, ENSG00000262728, ARHGAP11A-SCG5, EMC4, NOP10, NUTM1, LPCAT4, AQR,
SRP14, SRP14-DT, INAFM2, KNSTRN, RAD51, RAD51-AS1, DNAJC17, ZFYVE19, VPS18, RPAP1, EHD4, PLA2G4E-AS1, VPS39, ENSG00000261002, ZNF106, HAUS2, LRRC57, ENSG00000285942, TTBK2, TMEM62, MAPDA, LCMT2, TP53BP1, MAP1A, PDIA3,
CATSPER2P1, SERINC4, HYPK, MFAP1, GOLM2, ENSG00000289277, EIF3J, EIF3J-DT, SPG11, SORD2P, SHF, AC051619.8, AC090527.3, GALK2, COPS2, ENSG00000259467, DTWD1, FAM227B, TRPM7, LOC128092252, SPPL2A, SCG3, ARPP19, RFX7, AC018904.2,
ADAM10, ENSG00000286897, RNF111, CCNB2, BNIP2, ENSG00000259238, ANXA2, VPS13C, ENSG00000259251, LACTB, AC007950.2, SNX1, CIAO2A, PPIB, TRIP4, ZNF609, PLEKHO2, ENSG00000249240, SPG21, CLPX, DPP8, SLC24A1, INTS14, RAB11A, SNAPC5,
MIR4512, ZWILCH, RPL4, LINC01169, MAP2K5, MAP2K5-DT, RNU6-1, PIAS1, CALML4, FEM1B, ENSG00000260657, KIF23, KIF23-AS1, RPLP1, GRAMD2A, PKM, PARP6, ARIH1, ENSG00000261423, BBS4, HIGD2B, ADPGK, ADPGK-AS1, LOXL1-AS1, STOML1,
ARID3B, ENSG00000275527, EDC3, PPCDC, ENSG00000260483, PRMT2IP, COMMD4, MAN2C1, ENSG00000260274, AC105137.2, SNUPN, IMP3, AC105020.6, LOC101929408, ETFA, RCN2, ENSG00000278991, HMG20A, PEAK1, ENSG00000290666, IDH3A, SKIC8, AC090607.5, IREB2, MORF4L1,
ST20-MTHFS, ENSG00000288604, ZFAND6, FAH, ENSG00000277782, ENSG00000259692, EFL1, SAXO2, ENSG00000290944, AP3B2, SNHG21, AC105339.6, RAMAC, C15orf40, ENSG00000260608, ENSG00000288850, WDR73, SEC11A, ENSG00000259560, MRPS11, MRPL46, DET1, ENSG00000173867, FANCI, POLG,
POLG-DT, AP3S2, ZNF710, GDPGP1, CIB1, ENSG00000284626, NGRN, ENSG00000275674, BLM, CRTC3-AS1, MAN2A2, RCCD1, ENSG00000258384, VPS33B, VPS33B-DT, AC068831.6, ENSG00000284946, AC106028.2, AC106028.4, ENSG00000272888, ENSG00000289200, ENSG00000288872, NOP35P1, NR2F2-AS1, TTC23,
LRRC28, MEF2A, SNRPA1, SNRPA1-DT, PCSK6, PCSK6-AS1, TM2D3, ENSG00000289028, NPRL3, FAM234A, MRPL28, RPL23AP5, CAPN15, ENSG00000277142, RHBDL1, STUB1, WDR24, Z92544.2, UBE2I, AC120498.9, TELO2, MAPK8IP3, NTHL1, TSC2, TRAF7,
SNORD60, SNHG19, ENSG00000281010, AC009065.7, PGP, ABCA3, ABCA17P, AMDHD2, PDPK1, ENSG00000215154, LOC652276, ENSG00000260565, SRRM2, SRRM2-AS1, SNORA3C, PRSS21, PRSS30P, ENSG00000289222, AC004233.3, ZNF213, ZNF213-AS1, OR1F1, LINC00921, ENSG00000290183, ZNF263,
TIGD7, ZNF75A, ZNF174, ZSCAN32, NAA60, ZNF597, ENSG00000263212, SLX4, TRAP1, LOC105371062, ENSG00000288935, CORO7-PAM16, CORO7, DNAJA3, MGRN1, DNAAF8, ANKS3, ALG1, ENSG00000260289, CARHSP1, CARHSP1-DT, HAPSTR1, NUBP1, ENSG00000289073, CLEC16A,
TXNDC11, RSL1D1, ENSG00000263307, CPPED1, PDXDC1, NDE1, CEP20, SMG1, ENSG00000260352, CCP110, KNOP1, IQCK, REXO5, ERI2, LYRM1, DCUN1D3, LOC107984888, ABCA15P, ENSG00000283421, RRN3P1, UQCRC2, AC092119.2, EEF2K, SMG1P1, RRN3P3,
ENSG00000291060, COG7, LOC124903667, UBFD1, EARS2, PALB2, DCTN5, ENSG00000262587, LCMT1P1, LCMT1, LCMT1-AS1, ZKSCAN2, ZKSCAN2-DT, KATNIP, GTF3C1, APOBR, SH2B1, TUFM, AC133550.3, RABEP2, NFATC2IP, SPNS1, ENSG00000261067, ENSG00000205534, QPRT,
PAGR1, CDIPT, CDIPTOSP, AC120114.2, HIRIP3, INO80E, LOC112694756, PPP4C, TBX6, TBC1D10B, ZNF48, SNORA80C, SEPHS2, ZNF688, AC002310.2, ZNF785, AC093249.2, PRR14, FBRS, SRCAP, SRCAP-AS1, PHKG2, ENSG00000280211, ZNF629, MIR762HG,
CTF1, FBXL19, FBXL19-AS1, SETD1A, AC135048.3, STX4, FUS, PYCARD-AS1, ARMC5, AC026471.1, AHSP, AC074050.2, CLUHP3, KRABD5, PHKB, ITFG1, LONP2, SIAH1, AC007603.1, ADCY7, BRD7, AC007493.2, CHD9NB, CHD9, AKTIP,
ENSG00000245694, OGFOD1, NUDT21, NUP93, NUP93-DT, HERPUD1, RSPRY1, PSME3IP1, ARL2BP, DOK4, ADGRG3, DRC7, KIFC3, LOC388282, USB1, ZNF319, CFAP20, ENSG00000260927, GINS3, AC009118.2, CNOT1, SLC38A7, ENSG00000246898, ENSG00000260851, CMTM3,
CIAO2B, CES2, CBFB, GFOD2, THAP11, NUTF2, CENPT, EDC4, PSMB10, ENSG00000261884, DPEP2, PLA2G15, SLC7A6OS, PRMT7, TANGO6, UTP4, CHTF8, DERPC, SNTB2, VPS4A, PDF, NIP7, COG8, TERF2, CYB5B,
NQO1, NQO1-DT, NOB1, PDXDC2P-NPIPB14P, PDXDC2P, ENSG00000290709, EXOSC6, DDX19B, ENSG00000260537, DDX19A, DDX19A-DT, ENSG00000260156, CMTR2, LOC102723786, DHX38, TXNL4B, LINC01572, ZFHX3-AS1, PSMD7, PSMD7-DT, GLG1, MLKL, WDR59, LDHD, ADAT1,
KARS1, ENSG00000166848, WWOX, DYNLRB2, ENSG00000259867, C16orf46-AS1, GCSH, ENSG00000260643, ENSG00000284512, ENSG00000261235, HSBP1, CDH13-AS2, ENSG00000288849, MBTPS1, ENSG00000260018, ZDHHC7, AC135012.2, MAP1LC3B, KLHDC4, ZFPM1, CYBA, RNF166, AC135782.3, ZNF778, ZNF778-DT,
RPL13, ENSG00000200084, VPS9D1, ZNF276, TCF25, TUBB3, AC092143.2, DRC4, CRK, MYO1C, RILP, PRPF8, AC130343.2, WDR81, MIR22HG, OVCA2, AC090617.10, TSR1, ENSG00000289388, EMC6, TAX1BP3, ZZEF1, CYB5D2, ANKFY1, MED11,
AC091153.4, MINK1, RNF167, SLC25A11, CAMTA2, AC004771.3, ENSG00000262678, ZNF594, ZNF594-DT, DHX33, ENSG00000262099, PIMREG, ENSG00000215067, RNASEK, SLC16A13, ELP5, CTDNEP1, CLDN7, TMEM102, CHRNB1, EIF4A1, ENSG00000264772, CD68, MPDU1, MPDU1-AS1,
ENSG00000288748, ENSG00000288929, NAA38, CNTROB, TRAPPC1, ENSG00000288993, PER1, SNORD118, BORCS6, AURKB, LINC00324, CTC1, RANGRF, SLC25A35, RPL26, ENSG00000263809, ENSG00000288750, CFAP52, STX8, USP43, AC118755.2, SCO1, ADPRM, AC015908.4, AC005304.1,
TRIM16, ZNF286A, ENSG00000255104, PIGL, UBB, AC093484.2, FLCN, ENSG00000264187, COPS3, PEMT, AC020558.1, DRC3, TOM1L2, GID4, ATPAF2, DRG2, ALKBH5, FOXO3B, ZNF286B, TRIM16L, SACK1G, ENSG00000265185, B9D1, MAPK7, AKAP10,
SPECC1, ENSG00000233098, CCDC144NL, DHRS7B, TMEM11, TMEM11-DT, UBBP4, WSB1, LYRM9, ENSG00000266202, PIGS, SUPT6H, SDF2, ERAL1, FAM222B, FLOT2, AC024267.6, PHF12, NUFIP2, GOSR1, ENSG00000290928, AC127024.2, ATAD5, RPS17P3, TEFM,
AC138207.9, NF1, MIR4733HG, MIR4733, EVI2B, UTP6, ENSG00000277511, ZNF207, MIR632, PSMD11, H2BN1, CCT6B, ZNF830, RAD51D, SLFN5, AC022916.1, ENSG00000289211, ENSG00000267321, TAF15, AC015849.2, 7SK, ENSG00000275613, TADA2A, ACACA, SOCS7,
MLLT6, AC006449.2, PSMB3, MED1, ERBB2, PGAP3, GSDMA, MED24, NR1D1, RARA, LOC105371773, CCR7, SMARCE1, AC073508.3, KRT10-AS1, KRT15, ENSG00000278954, JUP, ACLY, ODAD4, NKIRAS2, DNAJC7, COASY, AC100793.4, CNTD1,
COA3, BECN1, PSME3, MIR6781, RPL27, RND2, NBR1, ENSG00000267002, ENSG00000267340, LOC124904135, LINC00910, RNU2-4P, ENSG00000288909, TMEM101, LSM12, G6PC3, HROB, TMUB2, ASB16-AS1, UBTF, AC003102.1, ITGA2B, GPATCH8, FZD2, CCDC43,
ENSG00000279879, DBF4B, EFTUD2, DNAAF19, KIF18B, ENSG00000267334, HEXIM1, AC142472.1, ENSG00000233483, ENSG00000267278, PLEKHM1, KANSL1, KANSL1-AS1, WNT3, KPNB1, KPNB1-DT, OSBPL7, LRRC46, MRPL10, PNPO, ENSG00000234494, CDK5RAP3, SNX11, MIR10A, HOXB7,
ATP5MC1, UBE2Z, ENSG00000248278, IGF2BP1, AC091133.3, PHB1, FAM117A, KAT7, TOB1, TOB1-AS1, NME1-NME2, NME1, NME2, MBTD1, UTP18, PCTP, DGKE, C17orf67, TRIM25, AC015912.3, AKAP1, AKAP1-DT, SRSF1, ENSG00000266086, ENSG00000279069,
TSPOAP1, MIR4736, SUPT4H1, MTMR4, ENSG00000289147, RNU1-108P, RAD51C, TEX14, IGBP1C, SMG8, DHX40, CLTC, AC091271.1, VMP1, PTRH2, RNFT1, RNFT1-DT, HEATR6, ENSG00000267416, BCAS3, INTS2, METTL2A, AC005972.3, CYB561, DCAF7,
ENSG00000288894, TACO1, STRADA, TEX2, POLG2, DDX5, CEP95, ENSG00000291117, ENSG00000264057, PSMD12, PRKAR1A, SEC24AP1, ENSG00000230258, SLC39A11, COG1, RPL38, NAT9, SLC38A12, MRPL58, ATP5PD, KCTD2, SLC16A5, JPT1, RECQL5, SAP30BP,
UNC13D, ACOX1, TEN1, TEN1-CDK3, EXOC7, PRPSAP1, ST6GALNAC1, JMJD6, METTL23, SEPTIN9, TMC6, TK1, AFMID, SCAT1, SLC26A11, SGSH, ENDOV, RNF213-AS1, RPTOR, ENSG00000289764, TEPSIN, NDUFAF8, BAHCC1, ACTG1, SLC25A10,
AC145207.2, ARHGDIA, PCYT2, SIRT7, MAFG, ASPSCR1, CSNK1D, ENSG00000287737, AC132872.1, LINC01970, TEX19, ENSG00000279066, THOC1, ENSG00000263884, AP005262.2, MYL12B, MYL12-AS1, ZBTB14, VAPA, AC006238.1, AP001180.2, AP005264.4, ENSG00000279285, CEP76, PSMG2,
CEP192, ENSG00000266969, RNMT, MIMS1, SNRPD1, RIOK3, RMC1, NPC1, ENSG00000265888, TRAPPC8, AC009831.1, ZNF397, ZSCAN30, ZNF271P, AC011815.1, ZNF24, ZNF396, INO80C, ENSG00000267140, ENSG00000289891, RMP24, ENSG00000278986, ELP2, SLC39A6, ENSG00000288917,
ARK2N, RPL17-C18orf32, RPL17, SNORD58B, MBD1, CXXC1, SKA1, ME2, ELAC1, ENSG00000267699, MEX3C, MBD2, POLI, ENSG00000277324, LINC01929, TCF4, LOC105372126, AC009271.1, TXNL1, WDR7, PMAIP1, AC090409.1, RELCH, PIGN, KDSR,
KDSR-DT, TMX3, RTTN, LOC105372180, LINC02864, CNDP2, ZNF407, ZNF407-AS1, TSHZ1, ZNF236, ZNF236-DT, RPL26P35, RBFA, TXNL4A, AC090360.1, MADCAM1, TPGS1, ENSG00000266933, BSG, ENSG00000267751, POLRMT, RNF126, FSTL3, ENSG00000267736, ATP5F1D,
CIRBP, CIRBP-AS1, FAM174C, RPS15P9, AC027307.3, C19orf25, AC005256.1, KLF16, AC012615.1, ABHD17A, ADAT3, SCAMP4, CSNK1G2, AP3D1, SPPL2B, LSM7, TIMM13, LMNB2, SLC39A3, ENSG00000267001, ZNF57, ENSG00000288906, TLE6, TLE5, GNA15-DT,
NCLN, TBXA2R, CACTIN-AS1, MRPL54, SIRT6, ANKRD24, SH3GL1, UBXN6, AC011498.1, LRG1, ENSG00000267385, SEMA6B, TIPE1, TICAM1, UHRF1, RPL36, HSD11B1L, MICOS13, DUS3L, FUT6, CLPP, AC011491.3, ALKBH7, GTF2F1, ENSG00000214347,
MIR6790, KHSRP, TNFSF9, TRIP10, GPR108, STXBP2, AC008763.1, SNAPC2, ELAVL1, ENSG00000289255, LOC100422633, ANGPTL4, ZNF414, ZNF177, ENSG00000283108, ZNF266, ENSG00000287275, ZNF426, ZNF426-DT, ZNF121, ZNF561, ZNF561-AS1, ZNF562, ENSG00000196605, FBXL12,
UBL5, PPAN, PPAN-P2RY11, EIF3G, DNMT1, ICAM1, RAVER1, AC114271.1, TYK2, CDC37, MIR1181, YIPF2, TIMM29, MIR6886, RAB3D, TMEM205, CCDC159, SWSAP1, AC024575.1, PRKCSH, ODAD3, ECSIT, ELOF1, ZNF441, ZNF700,
ENSG00000267179, ZNF433-AS1, ENSG00000286098, ENSG00000257355, ZNF878, ENSG00000214189, ENSG00000290812, ZNF20, ZNF44, ZNF442, ENSG00000196826, ZNF564, ZNF791, ZNF490, FBXW9, GET3, FARSA, AC092069.1, TRMT1, STX10, IER2, YJU2B, BRME1, CC2D1A, PODNL1,
DCAF15, RFX1, AC022098.4, ASF1B, ADGRL1-AS1, AC011509.3, ADGRE5, DDX39A, PKN1, DNAJB1, ADGRE3, ZNF333, ADGRE2, HACL2, AC005785.1, UCA1, CLEC4OP, TPM4, RAB8A, C19orf44, CALR3, CHERP, AC008764.6, SLC35E1, LOC105372295,
MED26, ENSG00000141979, F2RL3, MYO9B, HAUS8, NR2F6, BABAM1, ENSG00000269307, MRPL34, DDA1, BST2, BISPR, MVB12A, AC010319.3, NIBAN3, ENSG00000279300, FCHO1, B3GNT3, PIK3R2, ENSG00000268173, ENSG00000269145, IFI30, MPV17L2, MIR3188, PGPEP1,
GDF15, SSBP4, ELL, KXD1, COPE, DDX49, SUGP2, ARMC6, ENSG00000288837, TMEM161A, ENSG00000064489, RFXANK, ENSG00000213999, BORCS8, NR2C2AP, SUGP1, MAU2, ZNF93, ZNF486, ZNF626, ENSG00000269110, ZNF66, ZNF714, ZNF43, ZNF257,
ZNF91, ZNF681, ZNF726, ZNF254, AC092279.1, LINC00662, LINC02987, ERVE-5, LOC124904682, C19orf12, ENSG00000289030, CCNE1, DPY19L3, DPY19L3-DT, ENSG00000290058, GPATCH1, ENSG00000289378, UBA2, LOC124904695, ZNF302, SCGB2B2, ENSG00000279329, ZNF181, AC020910.5, ZNF792,
FXYD5, LSR, TMEM147, TMEM147-AS1, COX6B1, KMT2B, U2AF1L4, ENSG00000188223, PSENEN, ENSG00000267120, TYROBP, ALKBH6, ENSG00000248101, LOC101927572, TBCB, POLR2I, ZFP14, ZNF566, ZNF566-AS1, ZNF529, ZNF529-AS1, ZNF567, ENSG00000225975, ZNF850, ZNF850-DT,
ZNF790, ZNF345, ENSG00000291239, ZNF420, AC010632.1, ZNF383, ZNF875, ZNF570, ZNF569, SIPA1L3, WDR87, CATSPERG, PSMD8, MAP4K1, EIF3K, ECH1, HNRNPL, RINL, SIRT2, NFKBIB, SARS2, MRPS12, FBXO17, GMFG, SAMD4B,
AC011445.2, ENSG00000288919, ZFP36, PLEKHG2, SUPT5H, FBL, PSMC4, ZNF546, COQ8B, SNRPA, ACTMAP, RAB4B, ENSG00000171570, CYP2T1P, HNRNPUL1, CCDC97, LOC105372401, B9D2, TMEM91, B3GNT8, DMAC2, ARHGEF1, ERFL, GRIK5, ZNF574,
ENSG00000289115, DEDD2, GSK3A, ENSG00000279539, CIC, MEGF8, ENSG00000213904, ZNF576, IRGQ, SRRM5, ZNF283, AC006213.2, ENSG00000267191, ZNF222, ENSG00000267022, ENSG00000267144, ZNF223, ZNF284, ZNF224, ZNF225-AS1, ZNF225, ZNF234, ENSG00000289428, ENSG00000267173, ZNF285,
TOMM40, ENSG00000267282, APOE, CLASRP, PPP1R37, ENSG00000267348, ERCC1, RTN2, VASP, OPA3, GIPR, QPCTL, SNRPD2, SYMPK, IRF2BP1, ENSG00000269151, CCDC8, CALM3, PPP5D1P, PRKD2, ARHGAP35, TMEM160, SAE1, MIR3190, MIR3191,
CCDC9, AC008532.1, DHX34, ENSG00000288827, NOP53, SELENOW, AC011466.1, CARD8, CARD8-AS1, EMP3, KDELR1, LMTK3, SACK1E, SPHK2, RPL18, DBP, SEC1P, MAMSTR, BCAT2, PLEKHA4, NUCB1, GYS1, RUVBL2, SNRNP70, PPFIA3,
HRC, PTH2, GFY, PIH1D1, RPL13A, RPS11, MIR150, PRR12, BCL2L12, IRF3, AP2A1, FUZ, PNKP, TBC1D17, AKT1S1, VRK3, ZNF473, ENSG00000287001, AC008655.2, JOSD2, C19orf81, AC010325.2, C19orf48P, ENSG00000279676, KLK13,
CD33, ETFB, C19orf84, ENSG00000268889, ENSG00000268957, ENSG00000269580, ENSG00000269388, LINC01530, FPR1, ZNF432, AC011468.5, ZNF616, PPP2R1A, ZNF480, AC010320.3, ZNF528, ZNF528-AS1, ZNF534, ZNF578, AC010332.3, ZNF808, LOC137778871, ZNF83, LOC122539214, ZNF600,
ZNF28, ZNF468, ZNF320, ZNF888, ENSG00000269646, AC010328.1, ZNF347, ZNF665, ENSG00000291131, ZNF525, ZNF761, TPM3P9, ZNF813, ZNF331, HMGN1P32, MYADM, ENSG00000228323, PRKCG, NDUFA3, OSCAR, PRPF31, TFPT, LENG1, TMC4, LENG8,
LENG8-AS1, NCR1, NLRP2, NLRP7, AC010327.8, PPP1R12C, PPP6R1, HSPBP1, RPL28, UBE2S, ISOC2, ZNF524, FIZ1, ZNF865, U2AF2, RFPL4A, NLRP4, ZSCAN5A, ZSCAN5A-AS1, ENSG00000266907, AURKC, ZNF543, ZNF304, AC005261.2, ZNF547,
TRAPPC2B, ENSG00000268133, ZNF548, ENSG00000269533, ZNF17, ZNF749, ZNF772, ENSG00000268163, ENSG00000268266, ZNF416, ZNF530, ZNF134, ZNF551, ENSG00000269026, ZNF671, ZNF776, ZNF586, ZNF256, LOC124904784, ZNF274, ZSCAN22, LOC105372480, ZNF497, ENSG00000252211, ENSG00000268230,
ENSG00000269054, ZNF584, ENSG00000232098, ZNF324, SLC27A5, AC012313.9, ZBTB45, CHMP2A, UBE2M, ENSG00000267858, MZF1, RPL23AP79, TMEM18, TMEM18-DT, EIPR1, RNASEH1, RNASEH1-DT, ENSG00000286905, ENSG00000236008, ID2, ITGB1BP1, CPSF3, TAF1B, RRM2, ODC1,
ENSG00000257135, FLJ33534, CIMIP5, SLC66A3, ROCK2, E2F6, DDX1, RN7SKP168, SMC6, GEN1, RDH14, LINC01376, MIR4757, TTC32, ENSG00000271991, LAPTM4A, ENSG00000223734, WDCP, SF3B6, FAM228B, CENPO, PTRHD1, ENSG00000289567, ASXL2, SLC35F6,
MAPRE3, AGBL5, AC013403.2, SLC5A6, ATRAID, MPV17, GTF3C2, GTF3C2-AS2, ZNF513, ZNF512, ENSG00000259080, CCDC121, GPN1, SUPT7L, SLC4A1AP, MRPL33, BABAM2, RBKS, TRMT61B, WDR43, LCLAT1, SPAST, SLC30A6, SLC30A6-DT, YIPF4,
BIRC6, TTC27, ENSG00000119812, FEZ2, STRN, NDUFAF7, CEBPZ, DHX57, MORN2, THUMPD2, AC010883.3, C1GALT1C1L, LRPPRC, ENSG00000288707, PPM1B, ENSG00000273106, ENSG00000285542, PREPL, CAMKMT, SRBD1, LINC02583, LOC124906002, ENSG00000284608, RHOQ, ATP6V1E2,
CRIPT, PIGF, SOCS5, ENSG00000222005, RN7SKP119, FBXO11, FOXN2, CHAC2, ERLEC1, ENSG00000115239, ACYP2, ENSG00000289065, MTIF2, CFAP36, PPP4R3B-DT, PPP4R3B, PNPT1, ENSG00000202344, ENSG00000272180, PUS10, PEX13, CCT4, B3GNT2, EHBP1, MDH1,
WDPCP, AC012368.1, AFTPH, ENSG00000260101, RAB1A, ACTR2, ENSG00000273763, SPRED2, LOC105369167, ETAA1, LINC01829, C1D, PPP3R1, PPP3R1-AS1, AC017083.1, GFPT1, AAK1, ANXA4, SNRNP27, PCBP1, PCBP1-AS1, LINC01816, SNRPG, NAGK, AC007881.3,
SPR, CCT7, DUSP11, STAMBP, DGUOK-AS1, ENSG00000257800, MTHFD2, RTKN, INO80B, INO80B-WBP1, MOGS, AC005041.5, MRPL53, TTC31, CCDC142, DQX1, AUP1, HTRA2, LOXL3, DOK1, MRPL19, TMSB10, ENSG00000290085, RETSAT, ELMOD3,
MAT2A, PARTICL, VAMP8, USP39, C2orf68, POLR1A, PTCD3, IMMT, AC009309.1, KDM3A, CHMP3, KRCC1, EIF2AK3, EIF2AK3-DT, RPIA, SNRNP200, COX5B, ACTR1B, LOC124900516, TSGA10, LIPT1, ENSG00000273155, TXNDC9, EIF5B, PDCL3,
TBC1D8, TBC1D8-AS1, CNOT11, MAP4K4, SLC67A2, TMEM182, TSLIG2, ENSG00000272994, NCK2, LIMS1, GCC2-AS1, MTLN, BUB1, LOC105373554, AC017002.6, ANAPC1, TMEM87B, ENSG00000278962, PSD4, PAX8-AS1, ENSG00000234997, ENSG00000287165, WASH2P, DDX18, INSIG2,
EN1, DBI, C2orf76, TMEM37, RALB, CLASP1, NIFK-AS1, NIFK, TSN, AC023347.1, ENSG00000290113, ERCC3, AC068282.1, IWS1, PTPN18, CCNT2, ENSG00000224043, UBXN4, MCM6, DARS1, DARS1-AS1, HNMT, SPOPL, ENSG00000228043, ORC4,
MBD5, KIF5C, MMADHC, MMADHC-DT, RBM43, ARL5A, STAM2, AC079790.2, AC074099.1, GPD2, GALNT5, UPP2, ACVR1, WDSUB1, BAZ2B-AS1, RBMS1, MIR4785, TANK, ENSG00000224467, TTC21B, B3GALT1-AS1, CERS6, NOSTRIN, SPC25, FASTKD1,
PPIG, ERICH2, ENSG00000234350, GORASP2, CYBRD1, SP3, ENSG00000289296, OLA1, LINC01305, CIRSR, SCRN3, AC010894.3, WIPF1, ATP5MC3, MTX2, IFT70B, IFT70A, PDE11A, RBM45, ENSG00000237298, CWC22, NCKAP1, DUSP19, NUP35, ZC3H15,
ITGAV, ENSG00000224063, ENSG00000226553, TFPI, OSGEPL1, OSGEPL1-AS1, HIBCH, MFSD6, GLS, AC005540.1, STAT1, RNU6-169P, DNAH7, GTF3C3, PGAP1, SF3B1, COQ10B, HSPE1, HSPD1, HSPE1-MOB4, MOB4, MARS2, FTCDNL1, TYW5, MAIP1,
SPATS2L, SGO2, CLK1, NIF3L1, PPIL3, ORC2, ENSG00000183308, CFLAR, CASP10, CASP8, SUMO1, NOP58, FAM117B, CYP20A1, ENSG00000289294, ENSG00000227946, NDUFS1, EEF1B2, FASTKD2, MDH1B, METTL21A, IDH1, IDH1-AS1, RPE, ATIC,
XRCC5, RPL37A, RPL37A-DT, ARPC2, CATIP-AS1, ENSG00000288819, USP37, CNOT9, BCS1L, ZNF142, RNF25, STK36, LOC124906119, CNPPD1, RETREG2, ENSG00000290093, MIR153-1, DNPEP, DNPEP-AS1, STK11IP, LOC105373888, ENSG00000231802, FARSB, FAM124B, RHBDD1

Transcription factor: ELF4 (E74 like ETS transcription factor 4)
